Organism: Rattus norvegicus
Source: miRDB v6.0
Method: targets predicted by MirTarget, scored from 50 to 100; a score above 80 is most likely real

Predicted targets, score 80 to 90 (19):
Ahcy, Ankrd40, Ankrd6, Celf3, Csnk1g3, Cstf2t, Elovl4, Flrt3, Map3k13, Phc1, Ppif, Prkd3, Rev3l, Rrp1, Scd2, Selenoi, Spink8, Vgll2, Zfp330

Predicted targets, score 90 to 100 (3):
- Lpl (lipoprotein lipase)
- Ret (ret proto-oncogene)
- Trim6 (tripartite motif containing 6)

microRNA: rno-miR-201-5p
